# glycogen catabolic process

Organism: Gallus gallus
Source: Gene Ontology annotations
Aspect: biological process
Evidence codes: IBA biological aspect of ancestor; IEA electronic annotation

The chemical reactions and pathways resulting in the breakdown of glycogen, a polydisperse, highly branched glucan composed of chains of D-glucose residues.

Genes annotated directly (7):
- PYGB (phosphorylase, glycogen; brain): involved in, IBA
- STBD1 (starch binding domain 1): involved in, IEA
- AGL (amylo-alpha-1, 6-glucosidase, 4-alpha-glucanotransferase): involved in, IEA; IBA
- PYGL (phosphorylase, glycogen, liver): involved in, IBA; IEA
- GAA (alpha glucosidase): involved in, IBA; IEA
- PHKA1 (phosphorylase kinase regulatory subunit alpha 1): involved in, IEA
- PHKB (phosphorylase kinase regulatory subunit beta): involved in, IEA

Further genes annotated to more specific terms (6):
- ATG2A (autophagy related 2A)
- ATG3 (autophagy related 3)
- GABARAPL1 (GABA type A receptor associated protein like 1)
- RB1CC1 (RB1 inducible coiled-coil 1)
- WDR45B (WD repeat domain 45B)
- WIPI2 (WD repeat domain, phosphoinositide interacting 2)

Identifier: GO:0005980
Synonyms: glycogen breakdown; glycogen catabolism; glycogen degradation; glycogenolysis
Parent terms: is a glycogen metabolic process; is a glucan catabolic process
Child terms with annotated genes: glycophagy (8)
